Organism: Homo sapiens
Source: GTRD 20.06 (part 2 of 8)
Method: at least one ChIP-seq meta-cluster of the factor in the promoter, -1000 to +100 bp from the transcription start site

Bound genes, continued:
ARL6IP4, ARL6IP6, ARL8A, ARL8B, ARL9, ARLNC1, ARMC1, ARMC10, ARMC2, ARMC3, ARMC5, ARMC6, ARMC8, ARMC9, ARMCX4, ARMCX5, ARMCX5-GPRASP2, ARMH4, ARNT, ARNT2, ARNT2-DT, ARPC1A, ARPC1AP1, ARPC1B, ARPC2,
ARPC3, ARPC4, ARPC4-TTLL3, ARPC5, ARPC5L, ARPP19, ARPP21, ARRB1, ARRB2, ARRDC1, ARRDC1-AS1, ARRDC2, ARRDC3, ARRDC3-AS1, ARSA, ARSB, ARSG, ARSK, ART3, ART4, ARV1, ARVCF, AS3MT, ASAH1, ASAP1,
ASAP2, ASB1, ASB11, ASB13, ASB14, ASB15-AS1, ASB16-AS1, ASB17, ASB2, ASB4, ASB8, ASB9, ASCC1, ASCC2, ASCL5, ASF1A, ASF1B, ASGR1, ASH1L, ASH1L-AS1, ASIC1, ASIC2, ASIC3, ASIC4, ASNS,
ASNSP3, ASPH, ASPHD1, ASPM, ASPN, ASPSCR1, ASS1P12, ASTE1, ASTILCS, ASTN1, ASTN2, ASTN2-AS1, ASXL1, ASXL2, ASZ1, ATAD1, ATAD2, ATAD2B, ATAD3A, ATAD3B, ATAT1, ATCAY, ATE1, ATF1, ATF2,
ATF3, ATF4, ATF5, ATF6, ATF6-DT, ATF6B, ATF7, ATF7-NPFF, ATF7IP, ATF7IP2, ATG10, ATG12, ATG13, ATG14, ATG16L1, ATG16L2, ATG2B, ATG3, ATG4A, ATG4B, ATG4D, ATG5, ATG7, ATG9A, ATG9B,
ATIC, ATL1, ATL2, ATM, ATMIN, ATN1, ATOSA, ATOSB, ATOX1, ATP10D, ATP11A, ATP11B, ATP13A1, ATP13A3, ATP13A4, ATP13A5, ATP1A1, ATP1A1-AS1, ATP1A3, ATP1B1, ATP1B3, ATP23, ATP2A1, ATP2A1-AS1, ATP2A2,
ATP2A3, ATP2B1, ATP2B1-AS1, ATP2B4, ATP2C1, ATP2C2, ATP2C2-AS1, ATP4A, ATP5F1A, ATP5F1B, ATP5F1D, ATP5F1E, ATP5MC1, ATP5MC2, ATP5MC3, ATP5ME, ATP5MF, ATP5MF-PTCD1, ATP5MG, ATP5MJ, ATP5MK, ATP5PB, ATP5PBP1, ATP5PBP8, ATP5PD,
ATP5PDP3, ATP5PF, ATP5PFP4, ATP6AP2, ATP6V0A1, ATP6V0A2, ATP6V0B, ATP6V0C, ATP6V0CP3, ATP6V0D1, ATP6V0D1-DT, ATP6V0D2, ATP6V0E1, ATP6V0E1P1, ATP6V1A, ATP6V1B1-AS1, ATP6V1B2, ATP6V1D, ATP6V1E1, ATP6V1E2, ATP6V1F, ATP6V1FP2, ATP6V1G1P2, ATP6V1G1P4, ATP6V1G1P5,
ATP6V1G2, ATP6V1G2-DDX39B, ATP6V1H, ATP7B, ATP8A2P2, ATP8B1-AS1, ATP8B2, ATP8B3, ATP9A, ATP9B, ATPAF1, ATPAF2, ATPSCKMT, ATR, ATRAID, ATRN, ATRX, ATXN1, ATXN10, ATXN1L, ATXN2, ATXN2-AS, ATXN2L, ATXN7, ATXN7L1,
ATXN7L2, ATXN7L3, ATXN8OS, AUNIP, AUP1, AURKA, AURKAIP1, AURKB, AUTS2, AVEN, AVIL, AVPI1, AVPR2, AWAT2, AXDND1, AXIN2, AXL, AZGP1, AZI2, AZIN1, AZIN2, AZU1P1, B2M, B3GALNT1, B3GALNT2,
B3GALT1, B3GALT1-AS1, B3GALT4, B3GALT5-AS1, B3GALT9, B3GAT3, B3GLCT, B3GNT2, B3GNT5, B3GNTL1P1, B4GALNT1, B4GALNT4, B4GALT1, B4GALT1-AS1, B4GALT2, B4GALT3, B4GALT4, B4GALT4-AS1, B4GALT5, B4GALT6, B4GALT7, B4GAT1, B4GAT1-DT, B9D1, BAALC,
BABAM1, BABAM2, BACC1, BACE1, BACH1-IT1, BACH2, BAD, BAG1, BAG2, BAG3, BAG4, BAG5, BAG6, BAHCC1, BAHD1, BAIAP2, BAIAP2-DT, BAIAP2L1, BANF1, BANP, BAP1, BARD1, BARHL1, BASP1, BASP1-AS1,
BATF3, BAX, BAZ1A, BAZ1A-AS1, BAZ1B, BAZ2A, BAZ2B, BBC3, BBIP1, BBLN, BBOF1, BBS1, BBS10, BBS2, BBS4, BBS5, BBS7, BBS7-DT, BBS9, BBX, BCAM, BCAN, BCAN-AS2, BCAP29, BCAP31,
BCAR1, BCAR3, BCAS2, BCAS3, BCAT1, BCCIP, BCDIN3D, BCDIN3D-AS1, BCKDHA, BCKDHB, BCKDK, BCL10, BCL11A, BCL2, BCL2A1, BCL2L1, BCL2L11, BCL2L12, BCL2L13, BCL2L2, BCL2L2-PABPN1, BCL3, BCL6, BCL7B, BCL7C,
BCL9, BCL9L, BCLAF1, BCLAF3, BCO2, BCORL1, BCR, BCRP8, BCRP9, BCS1L, BCYRN1, BDH1, BDH2, BDNF, BDNF-AS, BDP1, BECN1, BEND3, BEND6, BEND7, BEST3, BET1, BET1L, BFAR, BFSP1,
BFSP2, BHLHA15, BHLHE40, BHLHE40-AS1, BHLHE41, BICD1, BICD2, BICDL1, BICRA, BICRA-AS2, BICRAL, BID, BIN2, BIRC2, BIRC3, BIRC5, BIRC6, BIRC6-AS2, BIVM, BIVM-ERCC5, BKGD, BLCAP, BLID, BLM, BLMH,
BLNK, BLOC1S1, BLOC1S2, BLOC1S3, BLOC1S5, BLOC1S5-TXNDC5, BLOC1S6, BLTP1, BLTP2, BLTP3A, BLTP3B, BLTP3B-DT, BLVRA, BLVRB, BLVRBP1, BLZF1, BMAL1, BMAL2, BMF, BMI1, BMP1, BMP2K, BMP4, BMP6, BMPR1A,
BMPR1B, BMPR2, BMS1, BMS1P1, BMS1P10, BMS1P17, BMS1P3, BMS1P4, BMS1P4-AGAP5, BNC1, BNC2, BNC2-AS1, BNIP1, BNIP2, BNIP3, BNIP3P16, BNIP3P25, BNIP3P45, BNIP3P8, BNIPL, BOC, BOD1, BOD1L1, BOLA1, BOLA3,
BOLA3-DT, BOP1, BORA, BORCS5, BORCS7, BORCS8, BPGM, BPHL, BPI, BPIFB2, BPIFC, BPNT1, BPNT2, BPTF, BPTFP1, BRAF, BRAP, BRAT1, BRCA1, BRCA2, BRCC3, BRD1, BRD10, BRD2, BRD3,
BRD3OS, BRD4, BRD7, BRD7P1, BRD7P7, BRD8, BRD9, BRD9P1, BRF1, BRF2, BRI3, BRICD5, BRINP2, BRIP1, BRIX1, BRIX1P1, BRK1, BRME1, BRMS1, BROX, BRPF1, BRPF3, BRSK1, BRSK2, BRWD1,
BRWD1P3, BSCL2, BSG, BST1, BTAF1, BTBD1, BTBD10, BTBD19, BTBD2, BTBD3, BTBD3-AS1, BTBD6, BTBD7, BTBD7P2, BTBD9, BTD, BTF3, BTF3L4, BTF3P6, BTG1, BTG2, BTG2-DT, BTG3, BTG3-AS1, BTG4,
BTK, BTLA, BTN2A3P, BTN3A2, BTNL12P, BTRC, BUB1, BUB1B, BUB3, BUD13, BUD13-DT, BUD31, BX005019.1, BX248415.1, BX284668.6, BX322559.1, BX539320.1, BX890604.1, BYSL, BZW1, BZW1-AS1, BZW2, C10orf143, C10orf55, C10orf67,
C10orf88, C10orf88B, C10orf90, C10orf95-AS1, C11orf40, C11orf58, C11orf65, C11orf68, C11orf71, C11orf91, C11orf98, C12orf42, C12orf43, C12orf57, C12orf60, C12orf74, C12orf76, C14orf119, C14orf132, C14orf39, C14orf93, C15orf40, C15orf61, C15orf62, C16orf46,
C16orf46-AS1, C16orf86, C16orf95, C16orf95-DT, C17orf100, C17orf114, C17orf58, C17orf75, C17orf78, C18orf32, C18orf54, C19orf12, C19orf25, C19orf33, C19orf38, C19orf44, C19orf48P, C19orf53, C19orf81, C1D, C1GALT1, C1GALT1C1L, C1GALT1P3, C1orf105, C1orf122,
C1orf159, C1orf162, C1orf174, C1orf185, C1orf198, C1orf21, C1orf210, C1orf216, C1orf220, C1orf35, C1orf50, C1orf53, C1orf54, C1orf56, C1QBP, C1QL4, C1QTNF1, C1QTNF1-AS1, C1QTNF2, C1QTNF3, C1QTNF6, C1QTNF9B, C1RL, C1RL-AS1, C1S,
C2, C20orf141, C20orf144, C20orf204, C21orf58, C21orf91, C21orf91-OT1, C22orf23, C22orf39, C22orf46P, C2CD2, C2CD2L, C2CD3, C2CD5, C2orf15, C2orf42, C2orf68, C2orf69, C2orf76, C2orf92, C3, C3orf38, C3orf49, C3orf52, C3orf70,
C3orf85, C4BPB, C4orf33, C4orf36, C4orf54, C5, C5orf15, C5orf22, C5orf24, C5orf34, C5orf46, C5orf47, C5orf52, C5orf58, C5orf63, C6, C6orf120, C6orf136, C6orf47, C6orf52, C6orf62, C6orf89, C7, C7orf25, C7orf78,
C8orf33, C8orf44, C8orf58, C8orf74, C8orf76, C8orf82, C9, C9orf153, C9orf163, C9orf43, C9orf78, C9orf85, CA1, CA10, CA13, CA5B, CA5BP1, CA9, CAAP1, CAB39, CAB39L, CAB39P1, CABIN1, CABLES1, CABP1,
CABYR, CACHD1, CACNA1A, CACNA1C-AS4, CACNA1D, CACNA1H, CACNA1S, CACNA2D1, CACNA2D1-AS1, CACNA2D4, CACNB1, CACNB2, CACNB3, CACNB4, CACNG2, CACNG6, CACNG8, CACTIN, CACUL1, CACYBP, CAD, CADM1, CADPS, CADPS2, CAGE1,
CALB1, CALB2, CALCOCO1, CALCOCO2, CALD1, CALHM4, CALM1, CALM2, CALM3, CALML4, CALN1, CALR, CALR3, CALU, CALY, CAMK1, CAMK1D, CAMK2D, CAMK2G, CAMK2N1, CAMK2N2, CAMK4, CAMKK2, CAMKMT, CAMLG,
CAMSAP1, CAMSAP2, CAMSAP3, CAMTA1, CAMTA2, CAND1, CANT1, CANX, CAP1, CAP2, CAPG, CAPN1, CAPN1-AS1, CAPN10, CAPN10-DT, CAPN12, CAPN13, CAPN14, CAPN15, CAPN2, CAPN3, CAPNS1, CAPNS1P1, CAPRIN1, CAPRIN2,
CAPS, CAPS2, CAPSL, CAPSL-DT, CAPZA1, CAPZA2, CAPZB, CARD10, CARD14, CARD16, CARD19, CARD8, CARD8-AS1, CARF, CARHSP1, CARMIL1, CARMIL2, CARMIL3, CARNMT1, CARS1, CARS2, CASC2, CASC3, CASD1, CASKIN2,
CASP1, CASP10, CASP2, CASP3, CASP4, CASP6, CASP7, CASP8, CASP9, CASR, CAST, CASTOR1, CASTOR3P, CASZ1, CATIP, CATSPER1, CATSPER2, CATSPER2P1, CATSPER2P2, CATSPERB, CATSPERD, CATSPERE, CATSPERG, CATSPERQ, CATSPERT,
CAV1, CAV2, CAV2-DT, CBARP, CBFA2T2, CBFB, CBL, CBLB, CBLL1, CBLL1-AS1, CBLN3, CBR3, CBR3-AS1, CBR4, CBX1, CBX2, CBX3, CBX3P10, CBX3P2, CBX4, CBX5, CBX7, CBX8, CBY1P1, CC2D1A,
CC2D2A, CC2D2B, CCAR1, CCAR2, CCDC102A, CCDC102B, CCDC106, CCDC107, CCDC112, CCDC12, CCDC121, CCDC122, CCDC124, CCDC126, CCDC127, CCDC136, CCDC137, CCDC137P2, CCDC138, CCDC14, CCDC141, CCDC142, CCDC144A, CCDC144CP, CCDC144NL,
CCDC146, CCDC146-AS1, CCDC148, CCDC148-AS1, CCDC149, CCDC15, CCDC150, CCDC150P1, CCDC152, CCDC154, CCDC159, CCDC162P, CCDC163, CCDC169, CCDC169-SOHLH2, CCDC171, CCDC172, CCDC174, CCDC18, CCDC181, CCDC183, CCDC183-AS1, CCDC186, CCDC187, CCDC190,
CCDC191, CCDC192, CCDC194, CCDC198, CCDC200, CCDC24, CCDC28A, CCDC28A-AS1, CCDC28B, CCDC3, CCDC30, CCDC34P1, CCDC38, CCDC40, CCDC42, CCDC43, CCDC47, CCDC50, CCDC51, CCDC54, CCDC57, CCDC59, CCDC62, CCDC66, CCDC7,
CCDC71, CCDC77, CCDC78, CCDC80, CCDC82, CCDC83, CCDC85C, CCDC86P2, CCDC87, CCDC88A, CCDC88B, CCDC88C, CCDC88C-DT, CCDC9, CCDC90B, CCDC91, CCDC92, CCDC92B, CCDC93, CCDC97, CCDC9B, CCL15, CCL18, CCL20, CCL28,
CCL3-AS1, CCL4, CCM2, CCM2L, CCN1, CCN3, CCN5, CCNA1, CCNB1, CCNB1IP1, CCNB2, CCNB2P1, CCNC, CCND1, CCND3, CCNDBP1, CCNE1, CCNE2, CCNF, CCNG1, CCNG2, CCNG2P1, CCNH, CCNI, CCNJ,
CCNJL, CCNK, CCNL1, CCNL2, CCNO, CCNO-DT, CCNT1, CCNT2, CCNY, CCNYL1, CCNYL2, CCNYL6, CCNYL7, CCP110, CCPG1, CCR10, CCR5, CCR5AS, CCR7, CCRL2, CCS, CCSER2, CCT2, CCT3, CCT5,
CCT5P1, CCT5P2, CCT6A, CCT6B, CCT6P1, CCT6P2, CCT6P3, CCT7, CCT8, CCZ1, CCZ1B, CCZ1P1, CD101-AS1, CD109-AS1, CD151, CD160, CD163, CD163L1, CD164, CD164L2, CD200, CD200R1, CD200R1L, CD22, CD226,
CD248, CD27-AS1, CD274, CD276, CD2AP, CD2BP2, CD300LD, CD300LG, CD320, CD36, CD40, CD44, CD46, CD47, CD55, CD58, CD59, CD63, CD63-AS1, CD68, CD70, CD72, CD81, CD81-AS1, CD82,
CD83, CD83P1, CD86, CD96, CD99, CD99L2, CD99P1, CDADC1, CDC123, CDC14A, CDC14B, CDC20, CDC20-DT, CDC20B, CDC23, CDC25A, CDC25B, CDC25C, CDC26, CDC27, CDC34, CDC37, CDC37L1, CDC37L1-DT, CDC40,
CDC42, CDC42BPA, CDC42BPB, CDC42EP1, CDC42EP2, CDC42EP3, CDC42EP4, CDC42SE1, CDC42SE2, CDC45, CDC50A, CDC6, CDC7, CDC73, CDCA2, CDCA3, CDCA4, CDCA5, CDCA7, CDCA7L, CDCA8, CDH13-AS2, CDH15, CDH17, CDH18,
CDH2, CDH2-AS1, CDH24, CDH4-AS1, CDH6, CDH9, CDHR2, CDHR3, CDHR5, CDIN1, CDIP1, CDIPT, CDIPTOSP, CDK10, CDK11A, CDK11B, CDK12, CDK13, CDK14, CDK15, CDK16, CDK17, CDK18, CDK19, CDK2,
CDK20, CDK2AP1, CDK2AP2, CDK4, CDK5, CDK5R1, CDK5RAP1, CDK5RAP2, CDK5RAP3, CDK6, CDK6-AS1, CDK7, CDK8, CDK9, CDKAL1, CDKL1, CDKL3, CDKL4, CDKL5, CDKN1A, CDKN1B, CDKN2AIP, CDKN2B-AS1, CDKN2C, CDKN2D,
CDKN3, CDNF, CDON, CDPF1, CDR2, CDR2-DT, CDRT15P3, CDS2, CDT1, CDV3, CDYL, CDYL-AS1, CDYL2, CEACAM1, CEACAM16-AS1, CEACAM19, CEACAM21, CEACAM22P, CEBPA-DT, CEBPB, CEBPB-AS1, CEBPD, CEBPG, CEBPZ, CEBPZOS,
CECR2, CELA3A, CELF1, CELF2, CELF4, CELF6, CELP, CELSR1, CELSR2, CELSR3, CEMIP2, CEMP1, CENATAC, CEND1, CENPA, CENPBD1P, CENPC, CENPCP1, CENPE, CENPF, CENPH, CENPK, CENPN, CENPO, CENPP,
CENPPP1, CENPQ, CENPS, CENPS-CORT, CENPT, CENPU, CENPV, CENPX, CEP104, CEP112, CEP120, CEP126, CEP128, CEP131, CEP135, CEP15, CEP152, CEP164, CEP170, CEP170B, CEP19, CEP192, CEP192P1, CEP250, CEP290,
CEP295, CEP350, CEP41, CEP43, CEP44, CEP55, CEP57, CEP57L1, CEP63, CEP68, CEP70, CEP72, CEP76, CEP78, CEP83, CEP83-DT, CEP85, CEP85L, CEP89, CEP95, CEP97, CEPT1, CERKL, CERS1, CERS2,
CERS5, CERS6, CERS6-AS1, CERT1, CES2, CES3, CES4A, CETN2, CETN3, CETN3-AS1, CFAP100, CFAP119, CFAP161, CFAP20, CFAP206, CFAP20DC, CFAP210, CFAP221, CFAP298, CFAP298-TCP10L, CFAP300, CFAP36, CFAP410, CFAP418, CFAP418-AS1,
CFAP43, CFAP44, CFAP44-AS1, CFAP45, CFAP46, CFAP53, CFAP54, CFAP57, CFAP58, CFAP58-DT, CFAP61, CFAP65, CFAP69, CFAP74, CFAP91, CFAP97, CFAP97D2, CFAP97P1, CFB, CFDP1, CFHR1, CFHR2, CFHR5, CFL1, CFL1P1,
CFL2, CFLAR, CFLAR-AS1, CFTR, CFTR-AS2, CGA, CGB1, CGB2, CGB7, CGGBP1, CGN, CGREF1, CGRRF1, CHAC1, CHAC2, CHAF1A, CHAF1B, CHAMP1, CHCHD1, CHCHD2, CHCHD2P5, CHCHD3, CHCHD4, CHCHD4P1, CHCHD5,
CHCHD6, CHCHD7, CHCT1, CHD1, CHD1L, CHD2, CHD3, CHD4, CHD6, CHD7, CHD8, CHD9, CHEK1, CHEK2, CHERP, CHGB, CHI3L2, CHIA, CHIAP2, CHIC2, CHID1, CHILL1, CHIT1, CHKA, CHKB,
CHKB-DT, CHLSN, CHM, CHML, CHMP1A, CHMP1B, CHMP2A, CHMP2B, CHMP3, CHMP3-AS1, CHMP4A, CHMP5, CHMP6, CHN1, CHN2, CHP1, CHPF, CHPF2, CHPT1, CHRAC1, CHRM2, CHRM3, CHRM3-AS1, CHRNA1, CHRNA3,
CHRNA5, CHRNB1, CHRNB2, CHRNE, CHROMR, CHST10, CHST11, CHST12, CHST14, CHST2, CHSY1, CHSY3, CHTF18, CHTF8, CHTOP, CHUK, CIAO1, CIAO2A, CIAO2B, CIAO3, CIAPIN1, CIART, CIB1, CIB4, CIBAR1,
CIBAR1-DT, CIC, CIDEB, CIDECP1, CILK1, CILP2, CIMAP1D, CIMAP3, CIMIP5, CINP, CIP2A, CIPC, CIRBP, CIRBP-AS1, CIRSR, CISD1, CISD2, CISD3, CISH, CISTR, CIT, CITED2, CIZ1, CKAP2, CKAP2-DT,
CKAP2L, CKAP2LP1, CKAP4, CKAP5, CKB, CKLF, CKLF-CMTM1, CKMT1B, CKMT2-AS1, CKS1B, CKS2, CLASP1, CLASP2, CLASRP, CLBA1, CLCC1, CLCF1, CLCN2, CLCN3, CLCN4, CLCN5, CLCN6, CLCN7, CLDN1, CLDN11,
CLDN12, CLDN14, CLDN14-AS1, CLDN16, CLDN2, CLDN20, CLDN4, CLDN6, CLDN7, CLDND1, CLDND1-AS1, CLDND2, CLEC10A, CLEC11A, CLEC16A, CLEC18B, CLEC1A, CLEC2D, CLEC3A, CLEC4OP, CLEC9A, CLHC1, CLIC1, CLIC3, CLINT1,
CLIP1, CLIP2, CLIP3, CLIP4, CLK1, CLK2, CLK3, CLK4, CLMAT3, CLMB, CLMN, CLN3, CLN5, CLN6, CLN8, CLN8-AS1, CLNS1A, CLOCK, CLPB, CLPP, CLPTM1, CLPTM1L, CLPTM1LP1, CLPX, CLRN1,
CLSPN, CLSPN-AS1, CLSTN1, CLSTN3, CLTA, CLTB, CLTC, CLTCL1, CLUH, CLUHP5, CLUL1, CLVS1, CMAS, CMBL, CMC1, CMC2, CMC4, CMIP, CMKLR2, CMPK1, CMPK1P2, CMTM1, CMTM3, CMTM4, CMTM6,
CMTM7, CMTR2, CMYA5, CNBD1, CNBD2, CNBP, CNDP2, CNEP1R1, CNGA1, CNGA4, CNGB1, CNGB3, CNIH2, CNIH3, CNIH3-AS2, CNIH4, CNKSR1, CNKSR3, CNN2, CNN3, CNNM1, CNNM2, CNOT1, CNOT10, CNOT12,
CNOT2, CNOT4, CNOT6, CNOT6L, CNOT7, CNOT8, CNOT9, CNP, CNPPD1, CNPY2, CNR1, CNRIP1, CNST, CNTD1, CNTF, CNTFR, CNTLN, CNTN2, CNTN4, CNTNAP1, CNTNAP2, CNTNAP3B, CNTRL, CNTROB, COA1,
COA3, COA4, COA5, COA6, COA6-AS1, COA7, COA8, COASY, COBLL1, COCH, COCH-AS1, COG1, COG2, COG3, COG4, COG5, COG6, COG8, COIL, COL10A1, COL13A1, COL14A1, COL17A1, COL19A1, COL1A1,
COL1A2, COL21A1, COL27A1, COL28A1, COL4A1, COL4A2, COL4A2-AS2, COL4A4, COL5A1, COL6A1, COL6A3, COL6A4P1, COL6A5, COL6A6, COL7A1, COL8A1, COLEC11, COLGALT1, COLGALT2, COMMD1, COMMD10, COMMD2, COMMD3, COMMD3-BMI1, COMMD5,
COMMD6, COMMD7, COMMD9, COMT, COMTD1, COP1, COPA, COPB1, COPB2, COPB2-DT, COPE, COPG1, COPG2, COPRS, COPS2, COPS3, COPS4, COPS5, COPS6, COPS7B, COPS8, COPS8-DT, COPS9, COPZ1, COPZ2,
COQ10A, COQ10B, COQ2, COQ3, COQ5, COQ6, COQ7, COQ7-DT, COQ8A, COQ8B, COQ9, CORIN, CORIN-AS1, CORO1A, CORO1B, CORO1C, CORO2A, CORO2B, CORO6, CORO7, COSMOC, COTL1, COX10, COX10-DT, COX11,
COX14, COX16, COX17, COX18, COX19, COX20, COX4I1, COX5A, COX5B, COX6A1, COX6B1, COX6B1P6, COX6C, COX6CP13, COX6CP14, COX6CP5, COX7A2L, COX7B, COX7C, COX8C, COX8CP1, COXFA4, COXFA4L2, COXFA4L3, CP,
CPA3, CPA4, CPA5, CPAMD8, CPAP, CPB1, CPB2-AS1, CPD, CPE, CPEB1, CPEB1-AS1, CPEB2, CPEB2-DT, CPEB3, CPEB4, CPED1, CPLANE1, CPLANE2, CPLX1, CPM, CPN1, CPN2, CPNE1, CPNE2, CPNE3,
CPNE4, CPNE7, CPNE8, CPNE9, CPOX, CPS1, CPSF1, CPSF2, CPSF3, CPSF4, CPSF6, CPSF7, CPT1C, CPT2, CPVL-AS1, CPVL-AS2, CR1L, CR2, CR559946.2, CRABP2, CRACD, CRACR2A, CRACR2B, CRADD, CRADD-AS1,
CRAMP1, CRAT, CRB1, CRBN, CRCP, CREB1, CREB3, CREB3L2, CREB3L2-AS1, CREB5, CREBBP, CREBRF, CREBZF, CREG2, CRELD2, CREM, CRHBP, CRHR1, CRIM1, CRIM1-DT, CRIP2, CRIPT, CRIPTO, CRISPLD1, CRK,
CRKL, CRLF1, CRLF3, CRLS1, CRMP1, CRNKL1, CROCC, CROCCP2, CROT, CRTAP, CRTC1, CRTC2, CRTC3, CRTC3-AS1, CRY1, CRYBA1, CRYBB2P1, CRYBG1, CRYGS, CRYL1, CRYZ, CRYZL1, CRYZL2P-SEC16B, CS, CSAD,
CSAG1, CSAG4, CSDE1, CSE1L, CSE1L-DT, CSF1, CSF2, CSF2RA, CSF2RB, CSGALNACT2, CSGALNACT2-DT, CSH2, CSK, CSKMT, CSMD2, CSNK1A1, CSNK1D, CSNK1E, CSNK1G1, CSNK1G2, CSNK1G3, CSNK2A1, CSNK2B, CSPG4P13, CSPG5,
CSPP1, CSRNP1, CSRNP2, CSRP1, CSRP1-AS1, CSRP3, CST8, CST9, CSTB, CSTF1, CSTF3, CT45A1, CT45A10, CT62, CT69, CT75, CTAGE10P, CTAGE11P, CTAGE13P, CTAGE14P, CTAGE16P, CTB-1I21.1, CTB-30L5.1, CTBP1, CTBP1-DT,
CTBP2, CTC1, CTCF, CTDNEP1, CTDP1, CTDP1-DT, CTDSP1, CTDSP2, CTDSPL, CTDSPL2, CTF1, CTH, CTHRC1, CTIF, CTNNA1, CTNNA1-AS1, CTNNA2, CTNNAL1, CTNNB1, CTNNBIP1, CTNNBL1, CTNND1, CTNND2, CTNS, CTPS1,
CTR9, CTRB2, CTSA, CTSB, CTSD, CTSE, CTSH, CTSK, CTSO, CTSS, CTSW, CTSZ, CTTN, CTTNBP2, CTTNBP2NL, CTU2, CTXN1, CTXN2, CUBN, CUBNP3, CUEDC1, CUL1, CUL2, CUL3, CUL4A,
CUL4B, CUL5, CUL7, CUL9, CUTA, CUTALP, CUTC, CUX1, CWC15, CWC22, CWC25, CWC27, CWF19L1, CWF19L2, CXADR, CXCL11, CXCL3, CXCL6, CXCL8, CXorf58, CXorf66, CXXC1, CXXC4, CXXC5, CYB561,
CYB561A3, CYB561D1, CYB561D2, CYB5A, CYB5B, CYB5D1, CYB5D2, CYB5R1, CYB5R2, CYB5R4, CYB5R5, CYBA, CYBC1, CYBRD1, CYC1, CYCS, CYCSP5, CYCTP, CYFIP1, CYFIP2, CYGB, CYLD, CYLD-AS2, CYP11A1, CYP19A1,
CYP1B1, CYP1B1-AS1, CYP1D1P, CYP20A1, CYP21A1P, CYP27B1, CYP2C18, CYP2C23P, CYP2D6, CYP2D8P, CYP2E1, CYP2F1, CYP2J2, CYP2R1, CYP3A5, CYP3A52P, CYP3A7, CYP46A1, CYP4B1, CYP4F26P, CYP4F3, CYP4F8, CYP4V2, CYP51A1, CYP51A1-AS1,
CYP7B1, CYREN, CYRIA, CYRIB, CYSLTR2, CYSRT1, CYTH1, CYTH2, CYTIP, CYYR1, CYYR1-AS1, D21S2088E, D2HGDH, DAAM1, DAB1, DAB2, DAB2IP, DACT1, DACT3, DACT3-AS1, DAD1, DAG1, DAGLA, DAGLB, DALRD3,
DANCR, DAND5, DAOA, DAP, DAP-DT, DAP3, DAPK2, DAPK3, DARS1, DARS1-AS1, DARS2, DAW1, DAXX, DAZAP1, DAZAP2, DBF4, DBI, DBIL5P, DBIL5P2, DBN1, DBNDD2, DBNL, DBP, DBR1, DCAF1,
DCAF10, DCAF11, DCAF12, DCAF13, DCAF13P1, DCAF15, DCAF16, DCAF17, DCAF5, DCAF6, DCAF7, DCAF8, DCAKD, DCBLD1, DCBLD2, DCDC1, DCHS2, DCLK2, DCLRE1A, DCLRE1B, DCLRE1C, DCP1A, DCP1B, DCP2, DCPH1,
DCPS, DCSTAMP, DCTD, DCTN1, DCTN1-AS1, DCTN3, DCTN4, DCTN5, DCTN6, DCTN6-DT, DCUN1D1, DCUN1D2, DCUN1D3, DCUN1D4, DCUN1D5, DCXR, DCXR-DT, DDA1, DDAH1, DDAH2, DDB1, DDB2, DDC, DDC-AS1, DDHD1,
DDHD1-DT, DDHD2, DDI2, DDIAS, DDIT4, DDIT4-AS1, DDIT4L-AS1, DDN-AS1, DDOST, DDR1, DDR2, DDX1, DDX10, DDX11, DDX11-AS1, DDX11L10, DDX11L17, DDX11L2, DDX11L5, DDX17, DDX18, DDX19A, DDX19A-DT, DDX19B, DDX20,
DDX21, DDX23, DDX24, DDX25, DDX31, DDX39B, DDX39B-AS1, DDX3X, DDX4, DDX41, DDX42, DDX43P3, DDX46, DDX47, DDX49, DDX5, DDX50, DDX51, DDX52, DDX54, DDX55, DDX55P1, DDX56, DDX59, DDX5P1,
DDX6, DDX60L, DEAF1, DECR1, DECR2, DEDD, DEDD2, DEF8, DEFB118, DEFB121, DEFB122, DEFB125, DEFB127, DEFB128, DEFB130C, DEFB131B, DEK, DELE1, DEMA1, DENND10, DENND11, DENND1A, DENND1B, DENND1C, DENND2B,
DENND2C, DENND2D, DENND3, DENND3-AS1, DENND4A, DENND4B, DENND4C, DENND5A, DENND5B, DENND5B-AS1, DENND6A, DENND6A-DT, DENND6B, DENR, DEPDC1, DEPDC1-AS1, DEPDC1B, DEPDC4, DEPDC5, DEPP1, DERA, DERL1, DERL2, DERL3, DESI2,
DET1, DEUP1, DEXI, DFFB, DFFBP1, DGAT1, DGAT2, DGCR6L, DGCR8, DGKA, DGKB, DGKD, DGKE, DGKG, DGKH, DGKI, DGKQ, DGKZ, DGLUCY, DGUOK, DGUOK-AS1, DHCR24, DHCR7, DHCR7-DT, DHDDS,
DHDH, DHFR, DHFR2, DHODH, DHPS, DHRS1, DHRS11, DHRS12, DHRS13, DHRS2, DHRS3, DHRS4-AS1, DHRS4L2, DHRS7, DHRS7B, DHRS9, DHTKD1, DHX15, DHX16, DHX29, DHX30, DHX32, DHX33, DHX34, DHX35,
DHX36, DHX38, DHX40, DHX57, DHX58, DHX8, DHX9, DIABLO, DIAPH1, DIAPH1-AS1, DIAPH3, DIAPH3-AS1, DICER1, DICER1-AS1, DIDO1, DIMT1, DIO1, DIO2, DIO2-AS1, DIO3OS, DIP2A, DIP2B, DIP2C, DIPK1A, DIPK2A,
DIRAS1, DIRAS3, DIRC3, DIS3, DIS3L, DIS3L-AS1, DIS3L2, DIXDC1, DKC1, DKK1, DKK3, DKK4, DKKL1, DLAT, DLC1, DLD, DLEU1-AS1, DLEU2, DLG1, DLG1-AS1, DLG2, DLG3, DLG4, DLG5, DLGAP1,
DLGAP1-AS3, DLGAP1-AS4, DLGAP1-AS6, DLGAP4, DLGAP4-AS1, DLGAP5, DLK2, DLL1, DLST, DLX1, DLX2-DT, DLX4, DMAC1, DMAC2, DMAC2L, DMAP1, DMBX1, DMGDH, DMKN, DMPK, DMRT2, DMTF1, DMTF1-AS1, DMWD, DMXL1,
DMXL2, DNAAF1, DNAAF10, DNAAF11P1, DNAAF19, DNAAF2, DNAAF3, DNAAF4, DNAAF4-CCPG1, DNAAF5, DNAAF8, DNAAF9, DNAH1, DNAH11, DNAH12, DNAH14, DNAH2, DNAH3, DNAH5, DNAH6, DNAH7, DNAH9, DNAI1, DNAI4, DNAI7,
DNAJA1, DNAJA2, DNAJA2-DT, DNAJA3, DNAJB1, DNAJB11, DNAJB12, DNAJB14, DNAJB1P2, DNAJB2, DNAJB4, DNAJB5, DNAJB5-DT, DNAJB6, DNAJB6P4, DNAJB6P7, DNAJB6P8, DNAJB7, DNAJB8, DNAJB9, DNAJC1, DNAJC10, DNAJC11, DNAJC12, DNAJC13,
DNAJC14, DNAJC16, DNAJC17, DNAJC18, DNAJC19, DNAJC2, DNAJC21, DNAJC22, DNAJC24, DNAJC25, DNAJC25-GNG10, DNAJC27, DNAJC28, DNAJC3, DNAJC30, DNAJC5, DNAJC6, DNAJC7, DNAJC8, DNAJC9, DNAJC9-AS1, DNAL1, DNASE1, DNASE1L2, DND1,
DNLZ, DNM1, DNM1L, DNM1P33, DNM1P46, DNM2, DNM3, DNMBP, DNMBP-AS1, DNMT1, DNMT3A, DNMT3B, DNPEP, DNPEP-AS1, DNTT, DNTTIP1, DNTTIP2, DOC2A, DOC2B, DOCK1, DOCK10, DOCK2, DOCK3, DOCK4, DOCK4-AS1,
DOCK5, DOCK6, DOCK7, DOCK8, DOCK9, DOHH, DOK1, DOK6, DOLK, DOLPP1, DONSON, DONSONP1, DOP1A, DOP1B, DORIP1, DOT1L, DPAGT1, DPCD, DPF1, DPF2, DPF3, DPH1, DPH2, DPH3, DPH5,
DPH5-DT, DPH6-DT, DPH7, DPM1, DPM2, DPM3, DPP3, DPP4, DPP6, DPP7, DPP8, DPP9, DPP9-AS1, DPPA4P2, DPRXP2, DPRXP3, DPY19L1, DPY19L2P2, DPY19L3, DPY19L3-DT, DPY19L4, DPY19L4P1, DPY30, DPYD, DPYS,
DPYSL2, DPYSL3, DQX1, DRAM1, DRAM1-AS1, DRAM2, DRAP1, DRC1, DRC10, DRC3, DRC4, DRC5, DRC8, DRC9, DRD3, DRD4, DRG1, DRG2, DROSHA, DSCAM, DSCAML1, DSCC1, DSE, DSEL-AS1, DSG2-AS1,
DSN1, DSP, DST, DSTN, DSTNP3, DSTYK, DTD1, DTL, DTNA, DTNB, DTNBP1, DTWD1, DTWD1P1, DTWD2, DTX2, DTX2P1-UPK3BP1-PMS2P11, DTX3L, DTX4, DTYMK, DUBR, DUS1L, DUS2, DUS3L, DUS4L, DUSP1,
DUSP10, DUSP11, DUSP13B, DUSP14, DUSP16, DUSP18, DUSP19, DUSP22, DUSP28, DUSP3, DUSP5, DUSP7, DUSP8, DUT, DUT-AS1, DUTP3, DUTP6, DUTP7, DUX4L26, DVL1, DVL2, DVL3, DXO, DYDC1, DYDC2,
DYM, DYNC1H1, DYNC1I1, DYNC1I2, DYNC1LI1, DYNC1LI2, DYNC1LI2-DT, DYNC2H1, DYNC2I2, DYNC2LI1, DYNLL1, DYNLL2, DYNLL2-DT, DYNLRB2, DYNLT1, DYNLT2, DYNLT2B, DYNLT4, DYRK1A, DYRK1B, DYRK2, DYRK3, DYRK3-AS1, DYRK4, DZANK1,
DZIP1, DZIP1L, DZIP3, E2F1, E2F3, E2F3-IT1, E2F4, E2F5, E2F6, E2F7, E2F8, E4F1, EAF1, EAF2, EAPP, EARS2, EBAG9, EBAG9P1, EBF1, EBF2, EBF4, EBI3, EBLN1, EBLN2, EBLN3P,
EBNA1BP2, EBPL, ECD, ECE1, ECE2, ECH1, ECHDC1, ECHDC3, ECI1, ECI2, ECI2-DT, ECM1, ECM2, ECPAS, ECSCR, ECSIT, ECT2, ECT2L, EDC3, EDC4, EDDM13, EDEM1, EDEM3, EDRF1, EDRF1-AS1,
EDRF1-DT, EEA1, EED, EEF1A1, EEF1A1P16, EEF1A1P19, EEF1A1P23, EEF1A1P24, EEF1A1P4, EEF1A1P45, EEF1A2, EEF1AKMT1, EEF1AKMT2, EEF1AKMT3, EEF1B2, EEF1B2P3, EEF1B2P7, EEF1B2P8, EEF1D, EEF1E1, EEF1G, EEF2, EEF2K, EEF2KMT, EEFSEC,
EEPD1, EFCAB10, EFCAB10-AS1, EFCAB11, EFCAB12, EFCAB13, EFCAB14, EFCAB5, EFCAB6, EFCAB7, EFCAB8, EFEMP1, EFEMP2, EFHB, EFHC1, EFHD2, EFL1, EFNA1, EFNA2, EFNA4, EFNA4-EFNA3, EFNA5, EFNB2, EFR3A, EFR3B,
EFTUD2, EGFLAM-AS2, EGFR, EGLN1, EGLN2, EGLN3, EGR1, EHBP1, EHBP1-AS1, EHBP1L1, EHD1, EHD3, EHD4, EHHADH, EHMT1, EHMT2, EI24, EID1, EID2B, EID3, EIF1, EIF1AD, EIF1AX, EIF1AX-AS1, EIF1AXP2,
EIF1B, EIF2A, EIF2AK1, EIF2AK1P1, EIF2AK2, EIF2AK3, EIF2AK3-DT, EIF2AK4, EIF2AP1, EIF2AP3, EIF2B1, EIF2B2, EIF2B3, EIF2B4, EIF2B5, EIF2D, EIF2S1, EIF2S2, EIF2S3, EIF2S3B, EIF3A, EIF3B, EIF3D, EIF3E, EIF3EP2,
EIF3EP4, EIF3F, EIF3H, EIF3I, EIF3IP2, EIF3J, EIF3J-DT, EIF3KP1, EIF3L, EIF3LP2, EIF3M, EIF4A1, EIF4A1P12, EIF4A2, EIF4A2P5, EIF4A3, EIF4B, EIF4BP8, EIF4E, EIF4E2, EIF4E2P1, EIF4E3, EIF4EBP3, EIF4ENIF1, EIF4EP4,
EIF4G1, EIF4G2, EIF4G3, EIF4H, EIF5, EIF5A, EIF5A2, EIF5B, EIPR1, ELAC2, ELANE, ELAPOR2, ELAVL1, ELAVL2, ELF1, ELF2, ELF3, ELFN2, ELK1, ELK1P1, ELK3, ELK4, ELL, ELL2, ELL3,
ELMO1, ELMO2, ELMO3, ELMOD1, ELMOD2, ELMOD3, ELN-AS1, ELOA, ELOA-AS1, ELOB, ELOBP4, ELOC, ELOF1, ELOVL1, ELOVL5, ELOVL6, ELP1, ELP2, ELP3, ELP5, ELP6, EMB, EMC1, EMC1-AS1, EMC10,
EMC2, EMC3, EMC4, EMC6, EMC8, EMC9, EMD, EME1, EME2, EMG1, EMG1-1, EMILIN2, EML1, EML2, EML2-AS1, EML3, EML4, EML4-AS1, EML5, EML6, EMP1, EMP3, EMSY, EMSY-DT, ENAH,
ENAHP1, ENC1, ENDOV, ENG, ENGASE, ENKD1, ENKUR, ENO1, ENO1-AS1, ENO1P3, ENO2, ENO3, ENOPH1, ENOSF1, ENOX1, ENOX2, ENPP1, ENPP2, ENPP3, ENSA, ENSG00000004866, ENSG00000064489, ENSG00000100101, ENSG00000103832, ENSG00000105793,
ENSG00000105889, ENSG00000106540, ENSG00000108442, ENSG00000108958, ENSG00000111850, ENSG00000115239, ENSG00000116652, ENSG00000118976, ENSG00000119812, ENSG00000120341, ENSG00000120709, ENSG00000122872, ENSG00000124224, ENSG00000124593, ENSG00000125899, ENSG00000126861, ENSG00000128692, ENSG00000130703, ENSG00000132204, ENSG00000132832, ENSG00000133808, ENSG00000133961, ENSG00000137843, ENSG00000139323, ENSG00000140650,
ENSG00000141028, ENSG00000141858, ENSG00000141979, ENSG00000144785, ENSG00000145075, ENSG00000145391, ENSG00000145979, ENSG00000148362, ENSG00000149557, ENSG00000150076, ENSG00000151067, ENSG00000151327, ENSG00000151611, ENSG00000154874, ENSG00000156273, ENSG00000157021, ENSG00000158169, ENSG00000159216, ENSG00000159239, ENSG00000162840, ENSG00000163156, ENSG00000163602, ENSG00000164053, ENSG00000165121, ENSG00000166104,
ENSG00000166848, ENSG00000166984, ENSG00000167807, ENSG00000168129, ENSG00000168630, ENSG00000168852, ENSG00000169093, ENSG00000169253, ENSG00000170919, ENSG00000171570, ENSG00000172799, ENSG00000172974, ENSG00000173366, ENSG00000173867, ENSG00000174408, ENSG00000174680, ENSG00000174715, ENSG00000174840, ENSG00000174930, ENSG00000175741, ENSG00000176043, ENSG00000176124, ENSG00000176222, ENSG00000176654, ENSG00000176700,
ENSG00000176857, ENSG00000176912, ENSG00000177173, ENSG00000177197, ENSG00000177337, ENSG00000177418, ENSG00000177822, ENSG00000177855, ENSG00000178082, ENSG00000178130, ENSG00000178503, ENSG00000178596, ENSG00000178636, ENSG00000178654, ENSG00000178734, ENSG00000178836, ENSG00000178882, ENSG00000179038, ENSG00000179277, ENSG00000180105, ENSG00000180150, ENSG00000180221, ENSG00000180385, ENSG00000180389, ENSG00000180581,
ENSG00000180610, ENSG00000180867, ENSG00000181135, ENSG00000181222, ENSG00000181227, ENSG00000181741, ENSG00000182109, ENSG00000182230, ENSG00000182257, ENSG00000182347, ENSG00000182531, ENSG00000182621, ENSG00000182625, ENSG00000182912, ENSG00000183022, ENSG00000183308, ENSG00000184068, ENSG00000184188, ENSG00000184220, ENSG00000184523, ENSG00000185607, ENSG00000186047, ENSG00000186076, ENSG00000186184, ENSG00000186301,
ENSG00000186369, ENSG00000186448, ENSG00000186493, ENSG00000186854, ENSG00000187172, ENSG00000187536, ENSG00000187988, ENSG00000188185, ENSG00000188223, ENSG00000188280, ENSG00000188365, ENSG00000188646, ENSG00000188765, ENSG00000188831, ENSG00000188850, ENSG00000196085, ENSG00000196096, ENSG00000196205, ENSG00000196295, ENSG00000196593, ENSG00000196826, ENSG00000196951, ENSG00000197099, ENSG00000197182, ENSG00000197258,
ENSG00000197376, ENSG00000197536, ENSG00000197744, ENSG00000197912, ENSG00000197943, ENSG00000197991, ENSG00000198134, ENSG00000198526, ENSG00000198658, ENSG00000198923, ENSG00000198948, ENSG00000199319, ENSG00000199415, ENSG00000199523, ENSG00000199719, ENSG00000199730, ENSG00000200084, ENSG00000200091, ENSG00000200198, ENSG00000200304, ENSG00000200379, ENSG00000200741, ENSG00000201010, ENSG00000201308, ENSG00000201423,
ENSG00000201458, ENSG00000201592, ENSG00000201600, ENSG00000201640, ENSG00000201715, ENSG00000202093, ENSG00000202099, ENSG00000202260, ENSG00000202512, ENSG00000203321, ENSG00000203363, ENSG00000203395, ENSG00000203435, ENSG00000203441, ENSG00000203497, ENSG00000203706, ENSG00000203709, ENSG00000203804, ENSG00000204031, ENSG00000204055, ENSG00000204194, ENSG00000204196, ENSG00000204685, ENSG00000204709, ENSG00000204787,
ENSG00000204894, ENSG00000204904, ENSG00000205266, ENSG00000205449, ENSG00000205464, ENSG00000205534, ENSG00000205622, ENSG00000205682, ENSG00000205794, ENSG00000205955, ENSG00000205976, ENSG00000206090, ENSG00000206120, ENSG00000206417, ENSG00000206702, ENSG00000206828, ENSG00000211491, ENSG00000211678, ENSG00000212541, ENSG00000212717, ENSG00000212978, ENSG00000213003, ENSG00000213016, ENSG00000213025, ENSG00000213036,
ENSG00000213050, ENSG00000213104, ENSG00000213118, ENSG00000213126, ENSG00000213133, ENSG00000213150, ENSG00000213157, ENSG00000213160, ENSG00000213177, ENSG00000213189, ENSG00000213201, ENSG00000213204, ENSG00000213216, ENSG00000213232, ENSG00000213250, ENSG00000213262, ENSG00000213301, ENSG00000213344, ENSG00000213368, ENSG00000213383, ENSG00000213393, ENSG00000213433, ENSG00000213440, ENSG00000213450, ENSG00000213453

Factor: SSRP1 (structure specific recognition protein 1)
